Organism: Xenopus laevis
Source: Xenbase phenotype annotations

Genes whose perturbation gives this phenotype (2):
- krasl.L (KRAS proto-oncogene, GTPase like L homeolog): mRNA injection PMID:34111402
- krasl.S (KRAS proto-oncogene, GTPase like S homeolog): mRNA injection PMID:34111402

Phenotype: abnormally localised epithelial cell
An abnormally localised epithelial cell.
Identifier: XPO:0126725
Synonyms: abnormal position of epithelial cell
